glial cell differentiation
Danio rerio, Gene Ontology annotations

The process in which a relatively unspecialized cell acquires the specialized features of a glial cell.

Identifier: GO:0010001
Synonyms: glia cell differentiation; neuroglia differentiation
Parent terms: is a cell differentiation; part of gliogenesis
Child terms with annotated genes: microglia differentiation (7); Schwann cell differentiation (15); glial cell fate commitment (2); glial cell development (69); astrocyte differentiation (3); oligodendrocyte differentiation (32); lateral line nerve glial cell differentiation (7); radial glial cell differentiation (3)
Aspect: biological process
Evidence codes: IBA biological aspect of ancestor; IEA electronic annotation; IMP mutant phenotype; ISS sequence or structural similarity

Genes annotated directly (6):
- mib1 (MIB E3 ubiquitin protein ligase 1): acts upstream of or within, IMP PMID:15013799
- notch1a (notch receptor 1a): involved in, IEA
- dctn2 (dynactin subunit 2): acts upstream of or within, IMP PMID:19666822
- cdh2 (cadherin 2, type 1, N-cadherin (neuronal)): involved in, ISS
- shha (sonic hedgehog signaling molecule a): acts upstream of or within, IMP PMID:15253932
- metrn (meteorin, glial cell differentiation regulator): involved in, IBA

Further genes annotated to more specific terms (84):
abcd1, adcy6a, adcy6b, adgrg1, adgrg6, apcdd1l, cacnb2a, cadm1a, cadm2b, cadm4, cdc73, cdhr1a, chd7, cntf, csf1ra, csf1rb, cspg5a, cux2b, dcaf8, dock1, egr1, egr2b, erbb3b, f8, fat1b,
fgf16, fgf19, fgf3, fgf8a, fmnl2b, foxa2, foxd3, gjb1b, gle1, hdac1, hmgcs1, ihhb, il7r, itgb1a, kirrel1a, kmt2a, lama2, lamb2, lamb4, leo1, map1ab, mettl14, mettl3, mmp28, myo6b,
myrf, nkx2.2a, nlrc3l, nphs1, nrros, nsfa, olig1, pals2b, pard3ab, pes1, plp1b, prmt6, ptprz1a, sash1a, sbf1, seraf, shhb, slc16a2, slc7a7, slitrk2, smo, sox9a, sptbn5, sulf2a, sumf1,
sypb, tenm4, timp2b, tmem163a, tmem163b, xirp1, xpr1b, ypel3, znf16l
